Organism: Mus musculus
Source: MSigDB 2026.2.Mm, Mammalian Phenotype Ontology

Members (22):
- Brd2 (bromodomain containing 2)
- Chrd (chordin)
- Chtop (chromatin target of PRMT1)
- Cmip (c-Maf inducing protein)
- Col4a2 (collagen, type IV, alpha 2)
- Ece1 (endothelin converting enzyme 1)
- Eya1 (EYA transcriptional coactivator and phosphatase 1)
- Fbln1 (fibulin 1)
- H13 (histocompatibility 13)
- Hoxa3 (homeobox A3)
- Morc2a (microrchidia 2A)
- Nkx2-1 (NK2 homeobox 1)
- Pax3 (paired box 3)
- Pax8 (paired box 8)
- Polb (polymerase (DNA directed), beta)
- Prop1 (paired like homeodomain factor 1)
- Serp1 (stress-associated endoplasmic reticulum protein 1)
- Setd5 (SET domain containing 5)
- Sh3pxd2a (SH3 and PX domains 2A)
- Thra (thyroid hormone receptor alpha)
- Tpo (thyroid peroxidase)
- Tshr (thyroid stimulating hormone receptor)

Gene list: MP_SMALL_THYROID_GLAND
reduced size of the endocrine gland located in the front and to the sides of the upper part of the trachea, and which secretes thyroid hormone and calcitonin
Exact source: MP:0002951
